Gene list: PAPOLA
Species: Homo sapiens
Database: Harmonizome dataset Pathway Commons Protein-Protein Interactions
Description: poly(A) polymerase alpha. The protein encoded by this gene belongs to the poly(A) polymerase family. It is required for the addition of adenosine residues for the creation of the 3'-poly(A) tail of mRNAs. Alternatively spliced transcript variants encoding different isoforms have been found for this gene. [provided by RefSeq, Oct 2011] (NCBI Entrez Gene Database, 10914)
Link: http://www.ncbi.nlm.nih.gov/gene/10914
Set type: interacting protein
Association: protein-protein associations from low-throughput or high-throughput protein-protein interaction data
Measurement: association by data aggregation

Genes (42):
CORO1B, CORO1C, CPSF1, CPSF2, CPSF3, CPSF6, CREBBP, ELAVL1, HDAC1, HDAC10, HDAC3, HNF4A, HNRNPL, KPNB1, LMNA, MAP3K8, NARS1, NIBAN2, NPM1, NUDC, NUDT21, PABPN1, PCBP2, PKM, PPP1CB,
PUF60, REL, RELA, RRAGA, SIRT1, SIRT2, SMAD2, SNRPA, SYMPK, TARS1, TNIP2, TUT1, UBC, UGP2, YAP1, YWHAE, ZYX
